Organism: Mus musculus
Source: miEAA, GO Annotations indirect mature

microRNAs (32):
- mmu-miR-1190
- mmu-miR-15a-5p
- mmu-miR-15b-5p
- mmu-miR-16-5p
- mmu-miR-17-5p
- mmu-miR-181a-5p
- mmu-miR-1906
- mmu-miR-1907
- mmu-miR-1927
- mmu-miR-195a-5p
- mmu-miR-1968-5p
- mmu-miR-19b-3p
- mmu-miR-200c-3p
- mmu-miR-214-3p
- mmu-miR-24-3p
- mmu-miR-26a-5p
- mmu-miR-297a-5p
- mmu-miR-301b-3p
- mmu-miR-322-5p
- mmu-miR-324-3p
- mmu-miR-329-3p
- mmu-miR-340-5p
- mmu-miR-362-3p
- mmu-miR-374c-5p
- mmu-miR-425-5p
- mmu-miR-466f-3p
- mmu-miR-466i-3p
- mmu-miR-497a-5p
- mmu-miR-758-3p
- mmu-miR-761
- mmu-miR-883a-5p
- mmu-miR-9-5p

microRNA set: positive regulation of small GTPase mediated signal transduction (GO:0051057)
